Cell type: Central memory T cell, Intestine
Species: Homo sapiens
Database: CellMarker 2.0
Cell Ontology: CL:0000813
Papers: Multiplexed single-cell analysis reveals prognostic and nonprognostic T cell types in human colorectal cancer. JCI insight 2022 (PMID 35192548)
Tissue: Intestine
Condition: normal

Marker genes (2):
- CD69 (CD69 molecule): experiment (PMID 35192548)
- ITGAE (integrin subunit alpha E): reported as CD103; experiment (PMID 35192548)
